Vasculature, Skin
Mus musculus, CellMarker 2.0

Papers: Lef19 expression in fibroblasts maintains developmental potential in adult skin to regenerate wounds. eLife 2020 (PMID 32990218)
Tissue: Skin
Condition: normal

Marker genes (2):
- Pecam1 (platelet/endothelial cell adhesion molecule 1): experiment (PMID 32990218)
- Lyve1 (lymphatic vessel endothelial hyaluronan receptor 1): experiment (PMID 32990218)
